GO term: GPI-anchor transamidase activity
Species: Xenopus tropicalis
Database: Gene Ontology annotations
Description: Catalysis of the formation of the linkage between a protein and a glycosylphosphatidylinositol anchor. The reaction probably occurs by subjecting a peptide bond to nucleophilic attack by the amino group of ethanolamine-GPI, transferring the protein from a signal peptide to the GPI anchor.
Identifier: GO:0003923
Parent terms: is a cysteine-type endopeptidase activity; is a transferase activity, transferring nitrogenous groups
Aspect: molecular function
Evidence codes: IBA biological aspect of ancestor; IEA electronic annotation

Genes annotated directly (1):
- pigk (phosphatidylinositol glycan anchor biosynthesis class K): enables, IEA; IBA
